Organism: Homo sapiens
Source: Harmonizome dataset Reactome Pathways 2014
Set type: pathway

Genes (89):
- ACSM1 (acyl-CoA synthetase medium chain family member 1)
- ACSM2A (acyl-CoA synthetase medium chain family member 2A)
- ACSM2B (acyl-CoA synthetase medium chain family member 2B)
- ACSM4 (acyl-CoA synthetase medium chain family member 4)
- ACSM5 (acyl-CoA synthetase medium chain family member 5)
- AHCY (adenosylhomocysteinase)
- BPNT1 (3'(2'), 5'-bisphosphate nucleotidase 1)
- CNDP2 (carnosine dipeptidase 2)
- COMT (catechol-O-methyltransferase)
- CYP1A2 (cytochrome P450 family 1 subfamily A member 2)
- GCLC (glutamate-cysteine ligase catalytic subunit)
- GCLM (glutamate-cysteine ligase modifier subunit)
- GGCT (gamma-glutamylcyclotransferase)
- GGT1 (gamma-glutamyltransferase 1)
- GGT2P (gamma-glutamyltransferase 2, pseudogene)
- GGT3P (gamma-glutamyltransferase 3 pseudogene)
- GGT5 (gamma-glutamyltransferase 5)
- GGT6 (gamma-glutamyltransferase 6)
- GGT7 (gamma-glutamyltransferase 7)
- GLYAT (glycine-N-acyltransferase)
- GLYATL1 (glycine-N-acyltransferase like 1)
- GLYATL2 (glycine-N-acyltransferase like 2)
- GSS (glutathione synthetase)
- GSTA1 (glutathione S-transferase alpha 1)
- GSTA2 (glutathione S-transferase alpha 2)
- GSTA3 (glutathione S-transferase alpha 3)
- GSTA4 (glutathione S-transferase alpha 4)
- GSTA5 (glutathione S-transferase alpha 5)
- GSTM1 (glutathione S-transferase mu 1)
- GSTM2 (glutathione S-transferase mu 2)
- GSTM3 (glutathione S-transferase mu 3)
- GSTM4 (glutathione S-transferase mu 4)
- GSTM5 (glutathione S-transferase mu 5)
- GSTO1 (glutathione S-transferase omega 1)
- GSTO2 (glutathione S-transferase omega 2)
- GSTP1 (glutathione S-transferase pi 1)
- GSTT1 (glutathione S-transferase theta 1)
- GSTT2 (glutathione S-transferase theta 2 (gene/pseudogene))
- GSTT2B (glutathione S-transferase theta 2B)
- GSTZ1 (glutathione S-transferase zeta 1)
- HPGDS (hematopoietic prostaglandin D synthase)
- MAT1A (methionine adenosyltransferase 1A)
- MAT2A (methionine adenosyltransferase 2A)
- MAT2B (methionine adenosyltransferase 2 non-catalytic beta subunit)
- MGST1 (microsomal glutathione S-transferase 1)
- MGST2 (microsomal glutathione S-transferase 2)
- MGST3 (microsomal glutathione S-transferase 3)
- MTR (5-methyltetrahydrofolate-homocysteine methyltransferase)
- MTRR (5-methyltetrahydrofolate-homocysteine methyltransferase reductase)
- NAT1 (N-acetyltransferase 1)
- NAT2 (N-acetyltransferase 2)
- NNMT (nicotinamide N-methyltransferase)
- OPLAH (5-oxoprolinase, ATP-hydrolysing)
- PAPSS1 (3'-phosphoadenosine 5'-phosphosulfate synthase 1)
- PAPSS2 (3'-phosphoadenosine 5'-phosphosulfate synthase 2)
- SLC26A1 (solute carrier family 26 member 1)
- SLC26A2 (solute carrier family 26 member 2)
- SLC35B2 (solute carrier family 35 member B2)
- SLC35B3 (solute carrier family 35 member B3)
- SLC35D1 (solute carrier family 35 member D1)
- SULT1A1 (sulfotransferase family 1A member 1)
- SULT1A2 (sulfotransferase family 1A member 2)
- SULT1A3 (sulfotransferase family 1A member 3)
- SULT1B1 (sulfotransferase family 1B member 1)
- SULT1C2 (sulfotransferase family 1C member 2)
- SULT1C4 (sulfotransferase family 1C member 4)
- SULT1E1 (sulfotransferase family 1E member 1)
- SULT2A1 (sulfotransferase family 2A member 1)
- SULT2B1 (sulfotransferase family 2B member 1)
- SULT4A1 (sulfotransferase family 4A member 1)
- TPMT (thiopurine S-methyltransferase)
- UGDH (UDP-glucose 6-dehydrogenase)
- UGP2 (UDP-glucose pyrophosphorylase 2)
- UGT1A1 (UDP glucuronosyltransferase family 1 member A1)
- UGT1A3 (UDP glucuronosyltransferase family 1 member A3)
- UGT1A4 (UDP glucuronosyltransferase family 1 member A4)
- UGT1A5 (UDP glucuronosyltransferase family 1 member A5)
- UGT1A6 (UDP glucuronosyltransferase family 1 member A6)
- UGT1A7 (UDP glucuronosyltransferase family 1 member A7)
- UGT1A8 (UDP glucuronosyltransferase family 1 member A8)
- UGT1A9 (UDP glucuronosyltransferase family 1 member A9)
- UGT2A1 (UDP glucuronosyltransferase family 2 member A1 complex locus)
- UGT2B10 (UDP glucuronosyltransferase family 2 member B10)
- UGT2B11 (UDP glucuronosyltransferase family 2 member B11)
- UGT2B15 (UDP glucuronosyltransferase family 2 member B15)
- UGT2B17 (UDP glucuronosyltransferase family 2 member B17)
- UGT2B28 (UDP glucuronosyltransferase family 2 member B28)
- UGT2B4 (UDP glucuronosyltransferase family 2 member B4)
- UGT2B7 (UDP glucuronosyltransferase family 2 member B7)

Set: Phase II conjugation
Link: http://www.reactome.org/PathwayBrowser/#/R-HSA-156580
